Organism: Homo sapiens
Source: Enrichr library Rummagene kinases
Set type: gene sets mined from supplementary tables of open-access papers
Resource: https://rummagene.com/

Genes (14):
ACACB, ADORA2A, FLT3, FLT4, GCK, JAK1, KDR, MAPKAPK2, MTOR, PDGFRB, PIK3CA, PIK3CG, SCD, TACR2

Gene list: PMC9749868-tvst-11-12-8.pdf-5-CSF1R CSF1R
Study: PMC9749868
